Organism: Canis lupus familiaris
Source: Gene Ontology annotations
Aspect: biological process
Evidence codes: IEA electronic annotation

Genes annotated directly (1):
- WNT11 (Wnt family member 11): involved in, IEA

Further genes annotated to more specific terms (2):
- PAX4 (paired box 4)
- RFX6 (regulatory factor X6)

GO term: neuroendocrine cell differentiation
The process in which a relatively unspecialized cell acquires specialized structural and/or functional features of a neuroendocrine cell. A neuroendocrine cell is a cell that receives input form a neuron which controls the secretion of an endocrine substance.
Identifier: GO:0061101
Parent terms: is a neuron differentiation; is a neuroepithelial cell differentiation
Child terms with annotated genes: intestinal enterochromaffin enteroendocrine cell differentiation (1); intestinal type D enteroendocrine cell differentiation (1)
